Structure: coelomic epithelium of reproductive system
Species: Mus musculus
Database: Alliance of Genome Resources curated wild-type expression
Identifier: EMAPA:35249
Parent terms: is a reproductive system epithelium; part of reproductive system
Child terms with annotated genes: coelomic epithelium of gonad (8); coelomic epithelium of testis (79); coelomic epithelium of female mesonephros (18); coelomic epithelium of male mesonephros (15)
Aspect: anatomical structure

Genes expressed here (6):
- Amhr2 (anti-Mullerian hormone type 2 receptor): (TS21, knock-in reporter) PMID:18213646; (TS22, knock-in reporter) PMID:18213646
- Bgn (biglycan): (TS20, immunohistochemistry) PMID:12122449
- Cdh1 (cadherin 1): (TS21, immunohistochemistry) PMID:17467685; (TS20, immunohistochemistry) PMID:17467685
- Dcn (decorin): (TS20, immunohistochemistry) PMID:12122449
- Krt8 (keratin 8): (TS20, immunohistochemistry) PMID:17467685; (TS21, immunohistochemistry) PMID:17467685
- Vim (vimentin): (TS21, immunohistochemistry) PMID:17467685; (TS20, immunohistochemistry) PMID:17467685

Further genes annotated to more specific terms (86):
- Ano1 (anoctamin 1, calcium activated chloride channel)
- Spry2 (sprouty RTK signaling antagonist 2)
- Elavl1 (ELAV like RNA binding protein 1)
- Tshz3 (teashirt zinc finger family member 3)
- Ndufa11 (NADH:ubiquinone oxidoreductase subunit A11)
- Sfrp5 (secreted frizzled-related sequence protein 5)
- Man1a2 (mannosidase, alpha, class 1A, member 2)
- Cdh3 (cadherin 3)
- Myh11 (myosin, heavy polypeptide 11, smooth muscle)
- Sae1 (SUMO1 activating enzyme subunit 1)
- Limd2 (LIM domain containing 2)
- Tcf21 (transcription factor 21)
- Vldlr (very low density lipoprotein receptor)
- Riok2 (RIO kinase 2)
- Emilin1 (elastin microfibril interfacer 1)
- Gja1 (gap junction protein, alpha 1)
- Cdh4 (cadherin 4)
- Mest (mesoderm specific transcript)
- Tbx2 (T-box 2)
- Rbms2 (RNA binding motif, single stranded interacting protein 2)
- Lrrc40 (leucine rich repeat containing 40)
- Cep83 (centrosomal protein 83)
- Gnaq (guanine nucleotide binding protein, alpha q polypeptide)
- Mir124a-1 (microRNA 124a-1)
- Id1 (inhibitor of DNA binding 1, HLH protein)
- Ddr2 (discoidin domain receptor family, member 2)
- Igfbp7 (insulin-like growth factor binding protein 7)
- Smoc2 (SPARC related modular calcium binding 2)
- Slc3a1 (solute carrier family 3, member 1)
- Wrn (Werner syndrome RecQ like helicase)
- Mir124a-2 (microRNA 124a-2)
- Lims1 (LIM and senescent cell antigen-like domains 1)
- Tgm5 (transglutaminase 5)
- Hmga2 (high mobility group AT-hook 2)
- Col6a1 (collagen, type VI, alpha 1)
- Col18a1 (collagen, type XVIII, alpha 1)
- Mynn (myoneurin)
- Usp39 (ubiquitin specific peptidase 39)
- Ltbp1 (latent transforming growth factor beta binding protein 1)
- Tgfb1i1 (transforming growth factor beta 1 induced transcript 1)
- Cyp51 (cytochrome P450, family 51)
- Dkk1 (dickkopf WNT signaling pathway inhibitor 1)
- Chchd2 (coiled-coil-helix-coiled-coil-helix domain containing 2)
- Arl1 (ADP-ribosylation factor-like 1)
- Ska1 (spindle and kinetochore associated complex subunit 1)
- Sh3bgrl (SH3-binding domain glutamic acid-rich protein like)
- Snrnp70 (small nuclear ribonucleoprotein 70 (U1))
- Myo15b (myosin XVB)
- Hpgd (hydroxyprostaglandin dehydrogenase 15 (NAD))
- Sry (sex determining region of Chr Y)
- Mir124a-3 (microRNA 124a-3)
- Nphp1 (nephronophthisis 1 (juvenile) homolog (human))
- Unc5cl (unc-5 family C-terminal like)
- Fus (fused in sarcoma)
- Gata4 (GATA binding protein 4)
- Aadac (arylacetamide deacetylase)
- Col3a1 (collagen, type III, alpha 1)
- Arx (aristaless related homeobox)
- Nuf2 (NUF2, NDC80 kinetochore complex component)
- Mmp2 (matrix metallopeptidase 2)
- Lhx9 (LIM homeobox protein 9)
- Ccne2 (cyclin E2)
- Bacc1 (BPTF associated chromatin complex component 1)
- Edf1 (endothelial differentiation-related factor 1)
- Tcn2 (transcobalamin 2)
- Hax1 (HCLS1 associated X-1)
- Ykt6 (YKT6 v-SNARE homolog (S. cerevisiae))
- Poldip2 (polymerase (DNA-directed), delta interacting protein 2)
- Pdgfra (platelet derived growth factor receptor, alpha polypeptide)
- Rarres2 (retinoic acid receptor responder (tazarotene induced) 2)
- Wt1 (WT1 transcription factor)
- Prickle2 (prickle planar cell polarity protein 2)
- Sfrp2 (secreted frizzled-related protein 2)
- Rspo1 (R-spondin 1)
- Tpm3 (tropomyosin 3, gamma)
- Meg3 (maternally expressed 3)
- Nr2f2 (nuclear receptor subfamily 2, group F, member 2)
- Mfap4 (microfibrillar-associated protein 4)
- Tbx3 (T-box 3)
- Mki67 (antigen identified by monoclonal antibody Ki 67)
- Igfbp2 (insulin-like growth factor binding protein 2)
- Krt18 (keratin 18)
- Gng2 (guanine nucleotide binding protein (G protein), gamma 2)
- Macrod2 (mono-ADP ribosylhydrolase 2)
- Tgfbr3 (transforming growth factor, beta receptor III)
- Col5a2 (collagen, type V, alpha 2)
